phospholipase binding
Homo sapiens, Harmonizome dataset GO Molecular Function Annotations 2023

Interacting selectively and non-covalently with any phospholipase, enzymes that catalyze of the hydrolysis of a glycerophospholipid. (Gene Ontology, GO_0043274)

Link: http://amigo.geneontology.org/amigo/term/GO:0043274
Set type: molecular function
Association: gene-molecular function associations from curated gene annotations
Measurement: association by literature curation

Genes (16):
- ARHGAP6 (Rho GTPase activating protein 6)
- PDPK1 (3-phosphoinositide dependent protein kinase 1)
- BANK1 (B cell scaffold protein with ankyrin repeats 1)
- BLNK (B cell linker)
- LCK (LCK proto-oncogene, Src family tyrosine kinase)
- PRKN (parkin RBR E3 ubiquitin protein ligase)
- CLEC6A (C-type lectin domain containing 6A)
- WAS (WASP actin nucleation promoting factor)
- SRC (SRC proto-oncogene, non-receptor tyrosine kinase)
- DGKQ (diacylglycerol kinase theta)
- APOC2 (apolipoprotein C2)
- FYN (FYN proto-oncogene, Src family tyrosine kinase)
- BTK (Bruton tyrosine kinase)
- SELE (selectin E)
- PAFAH1B1 (platelet activating factor acetylhydrolase 1b regulatory subunit 1)
- SYK (spleen associated tyrosine kinase)
